Organism: Homo sapiens
Source: Harmonizome dataset TISSUES Text-mining Tissue Protein Expression Evidence Scores
Set type: tissue
Association: protein-tissue associations from automated text-mining of biomedical literature
Measurement: association by text-mining

Genes (278):
LRP5, MMD, SKAP2, CTSD, GUSB, DNTT, PPCS, UGP2, ASNS, FCN3, DNAH8, PPP1R14A, GLUL, IDH2, IDH1, ATP8A1, CPM, PPA1, KRT6A, MDH2, MDH1, TRIM25, DBI, MAPK6, PANX3,
MGAM, STPG1, PFKM, TST, CIRBP, GLUD1, SLC25A1, GLRX, SLC26A2, CAD, DCTN2, STK16, PCK2, EIF5A, PCK1, TREH, TXN, SLC5A4, CALM3, CALM2, CALM1, PKP1, GLDC, KLHL27, PKLR,
PKP2, TERF1, FAU, KRT75, PGK1, WDR53, DSC2, LSM4, PFN4, TAP1, ME2, ME1, DSG2, PGAM2, PFN2, SERPINB1, PFN1, CDK5R1, FBP1, FOXL2, DSC3, ASL, RNASE1, PGAM1, ME3,
ACP3, EPGN, BPGM, ATP12A, ATP4A, ECD, SLC6A16, SLC10A3, SLC71A2, PROS1, SLC6A9, HSPD1, GAPDH, SECISBP2, SLC6A5, POLR3GL, PKM, RAPGEF5, HK1, SLC6A18, LIM2, MYB, SLC6A17, SLC6A12, POLN,
SLC6A13, UGDH, ATN1, CYP20A1, BZW1, CTU2, GNA12, OPRPN, IGSF9, RPL9, SLC6A14, TECR, TRIM37, DICER1, SOD2, LOX, MACF1, APLF, PHLPP1, GLUD2, AGO1, UBE2D4, SLC6A20, SDSL, PIGP,
SLC2A5, UBE2E1, UBE2T, SLC6A15, EIF5A2, NEDD8, UBE2E3, ASB2, SLC6A11, NPEPPS, ATP11A, CLEC2A, BRD1, SLC6A8, ACAT2, CTRL, PTBP1, SLC6A1, MAP2K4, SLC35A2, ZBTB17, PLAC8, UBE2G2, RFK, UBE2L3,
CTSA, UGT8, CALR, SLC6A19, TPI1, GOT1L1, SUGP1, TRPC4AP, RDH11, INTU, CASK, DSG1, GSX1, DNA2, UBE2A, SLC15A4, TAL1, TFAP2A, UBE2I, RPS3, DSG3, MNX1, KHK, LYST, ISYNA1,
EEF2, FDPS, UBE2C, NASP, YJU2B, DNAJB6, HMGA1, DTYMK, CALB2, JUP, RNASET2, RPL22, RB1, GPI, SNN, NR0B1, HMX1, NALF2, INVS, CWC15, DSP, SLC6A7, DHPS, CNGB1, ENO1,
BFSP2, SDF4, HSPA4, HOXC6, SLC6A6, COL18A1, RBM10, UBE2N, SLC6A3, RNF31, PTOV1, AADAT, ATAD2, HMGCS1, GSS, IRX2-DT, UBE2D2, HMGCS2, MMP11, SORD, PMP2, PPIG, ERF, TUB, NR1D1,
RGMB, UROS, MBNL1, CASR, GBE1, POLL, G6PC1, HOPX, FBLL1, ETFA, SELENBP1, NPTX2, COMT, HSPA8, MT3, GSTA3, GSTA2, GSTA4, GSTA1, ZHX2, SDS, PGLYRP1, KYAT1, ACAT1, HVCN1,
ACO1, PLS1, TGFB3, CA8, SMAD4, A4GALT, MECOM, NOG, PYGB, PYGL, PYGM, ACSL1, CTSB, KLF10, ACOX1, WNT10A, POR, WAPL, RNASEH2A, DAND5, HPD, KLK11, CS, ADH5, EXT1,
CTSL, RGN, GALP

Gene list: metaphloem
The primary phloem that forms after differentiation of the protophloem. (BRENDA Tissue and Enzyme Source Ontology, BTO_0004629)
